PROCA1
Homo sapiens, miEAA, NPInter mature

microRNAs (13):
hsa-miR-216a-3p, hsa-miR-1306-3p, hsa-miR-3139, hsa-miR-28-3p, hsa-miR-708-3p, hsa-miR-487b-3p, hsa-miR-338-3p, hsa-miR-186-3p, hsa-miR-339-5p, hsa-miR-493-5p, hsa-miR-151a-3p, hsa-miR-3681-3p, hsa-miR-486-3p
